# Parkinson's disease 2

Organism: Homo sapiens
Source: Rat Genome Database disease ontology annotations
Evidence codes: IAGP association of genotype and phenotype; ISS sequence or structural similarity

An early-onset Parkinson's disease that has material basis in mutation in the PRKN gene, which encodes parkin RBR E3 ubiquitin protein ligase, on chromosome 6q25.2-q27.

Genes annotated directly (2):
- PRKN (parkin RBR E3 ubiquitin protein ligase): IAGP from ClinVar; IAGP from OMIM; IAGP from ClinVar PMID:10072423; 28 more
- PODXL (podocalyxin like): IAGP from ClinVar PMID:26864383

Identifier: DOID:0060368
Synonyms: autosomal recessive juvenile Parkinson's disease 2; autosomal recessive juvenile Parkinson disease 2; autosomal recessive Parkinson disease, early onset; early onset Parkinsonism with diurnal fluctuation; PARK2; PARK2-related disorders
Parent terms: is a autosomal recessive disease; is a early-onset Parkinson's disease; is a mitochondrial Parkinson's disease
